Organism: Rattus norvegicus
Source: Rat Genome Database disease ontology annotations
Evidence codes: ISO sequence orthology; ISS sequence or structural similarity

Genes annotated directly (1):
- Alx1 (ALX homeobox 1): ISO from OMIM; ISO from ClinVar PMID:20451171; ISS from MouseDO

Disease: frontonasal dysplasia 3
A frontonasal dysplasia that has material basis in homozygous mutation in the ALX1 gene on chromosome 12q21.
Identifier: DOID:0081047
Synonyms: ALX1-RELATED CONDITION; FND3; FRONTONASAL DYSPLASIA - SEVERE MICROPHTHALMIA - SEVERE FACIAL CLEFTING SYNDROME
Parent terms: is a autosomal recessive disease; is a frontonasal dysplasia; is a intellectual disability; is a microphthalmia; is a cleft palate; is a Hypertelorism
